Organism: Mus musculus
Source: miEAA, TransmiR Tissues precursor

microRNAs (839):
mmu-let-7a-2, mmu-let-7b, mmu-let-7c-2, mmu-let-7g, mmu-let-7i, mmu-mir-100, mmu-mir-101a, mmu-mir-101b, mmu-mir-101c, mmu-mir-103-1, mmu-mir-103-2, mmu-mir-105, mmu-mir-106b, mmu-mir-107, mmu-mir-10a, mmu-mir-10b, mmu-mir-1187, mmu-mir-1190, mmu-mir-1191a, mmu-mir-1191b, mmu-mir-1192, mmu-mir-1198, mmu-mir-1199, mmu-mir-12178, mmu-mir-12180,
mmu-mir-12181, mmu-mir-12182, mmu-mir-12183, mmu-mir-12184, mmu-mir-12185, mmu-mir-12186, mmu-mir-12187, mmu-mir-12188, mmu-mir-12191, mmu-mir-12192, mmu-mir-12193, mmu-mir-12194, mmu-mir-12196, mmu-mir-12197, mmu-mir-12198, mmu-mir-122, mmu-mir-12200, mmu-mir-12201, mmu-mir-12202, mmu-mir-12203, mmu-mir-12204, mmu-mir-12205, mmu-mir-122b, mmu-mir-1231, mmu-mir-124-2,
mmu-mir-124-3, mmu-mir-1249, mmu-mir-124b, mmu-mir-125b-1, mmu-mir-125b-2, mmu-mir-126a, mmu-mir-1271, mmu-mir-128-1, mmu-mir-128-2, mmu-mir-129-1, mmu-mir-129-2, mmu-mir-1291, mmu-mir-1306, mmu-mir-130a, mmu-mir-130b, mmu-mir-132, mmu-mir-133a-2, mmu-mir-133b, mmu-mir-135b, mmu-mir-137, mmu-mir-138-2, mmu-mir-139, mmu-mir-140, mmu-mir-143, mmu-mir-144,
mmu-mir-145a, mmu-mir-145b, mmu-mir-146b, mmu-mir-147, mmu-mir-148a, mmu-mir-148b, mmu-mir-149, mmu-mir-151, mmu-mir-153, mmu-mir-155, mmu-mir-15a, mmu-mir-15b, mmu-mir-16-1, mmu-mir-16-2, mmu-mir-1668, mmu-mir-17, mmu-mir-182, mmu-mir-183, mmu-mir-1839, mmu-mir-1843a, mmu-mir-1843b, mmu-mir-185, mmu-mir-186, mmu-mir-187, mmu-mir-188,
mmu-mir-1892, mmu-mir-1893, mmu-mir-1894, mmu-mir-1895, mmu-mir-1896, mmu-mir-1898, mmu-mir-18a, mmu-mir-1903, mmu-mir-1904, mmu-mir-1905, mmu-mir-1906-1, mmu-mir-1907, mmu-mir-190b, mmu-mir-191, mmu-mir-192, mmu-mir-1927, mmu-mir-1928, mmu-mir-1929, mmu-mir-1930, mmu-mir-1931, mmu-mir-1932, mmu-mir-1933, mmu-mir-1934, mmu-mir-1936, mmu-mir-1938,
mmu-mir-193a, mmu-mir-193b, mmu-mir-194-2, mmu-mir-1942, mmu-mir-1943, mmu-mir-1945, mmu-mir-1946b, mmu-mir-1947, mmu-mir-1948, mmu-mir-1949, mmu-mir-1950, mmu-mir-1951, mmu-mir-1953, mmu-mir-1955, mmu-mir-1956, mmu-mir-1958, mmu-mir-195a, mmu-mir-1960, mmu-mir-1962, mmu-mir-1963, mmu-mir-1964, mmu-mir-1966, mmu-mir-1967, mmu-mir-1968, mmu-mir-196a-1,
mmu-mir-1970b, mmu-mir-1970c, mmu-mir-1981, mmu-mir-1982, mmu-mir-199a-1, mmu-mir-199a-2, mmu-mir-199b, mmu-mir-19a, mmu-mir-19b-1, mmu-mir-1a-1, mmu-mir-203, mmu-mir-203b, mmu-mir-204, mmu-mir-206, mmu-mir-207, mmu-mir-208a, mmu-mir-208b, mmu-mir-20a, mmu-mir-210, mmu-mir-212, mmu-mir-2136, mmu-mir-2137, mmu-mir-2139, mmu-mir-214, mmu-mir-218-1,
mmu-mir-218-2, mmu-mir-219a-1, mmu-mir-219a-2, mmu-mir-219b, mmu-mir-219c, mmu-mir-21a, mmu-mir-22, mmu-mir-23a, mmu-mir-23b, mmu-mir-24-1, mmu-mir-24-2, mmu-mir-25, mmu-mir-26a-1, mmu-mir-26a-2, mmu-mir-26b, mmu-mir-27a, mmu-mir-27b, mmu-mir-2861, mmu-mir-28a, mmu-mir-28b, mmu-mir-28c, mmu-mir-290b, mmu-mir-292b, mmu-mir-297a-2, mmu-mir-297a-3,
mmu-mir-297a-4, mmu-mir-297b, mmu-mir-297c, mmu-mir-29a, mmu-mir-29b-1, mmu-mir-29b-2, mmu-mir-29c, mmu-mir-301a, mmu-mir-301b, mmu-mir-3057, mmu-mir-3058, mmu-mir-3060, mmu-mir-3061, mmu-mir-3062, mmu-mir-3063, mmu-mir-3064, mmu-mir-3065, mmu-mir-3066, mmu-mir-3067, mmu-mir-3068, mmu-mir-3069, mmu-mir-3072, mmu-mir-3073b, mmu-mir-3074-1, mmu-mir-3074-2,
mmu-mir-3075, mmu-mir-3076, mmu-mir-3077, mmu-mir-3081, mmu-mir-3082, mmu-mir-3083, mmu-mir-3083b, mmu-mir-3084-1, mmu-mir-3084-2, mmu-mir-3086, mmu-mir-3087, mmu-mir-3088, mmu-mir-3089, mmu-mir-3091, mmu-mir-3092, mmu-mir-3093, mmu-mir-3094, mmu-mir-3095, mmu-mir-3097, mmu-mir-3098, mmu-mir-3099, mmu-mir-30a, mmu-mir-30c-1, mmu-mir-30c-2, mmu-mir-30d,
mmu-mir-30e, mmu-mir-3100, mmu-mir-3101, mmu-mir-3102, mmu-mir-3103, mmu-mir-3104, mmu-mir-3106, mmu-mir-3108, mmu-mir-3109, mmu-mir-3112, mmu-mir-3154, mmu-mir-32, mmu-mir-320, mmu-mir-324, mmu-mir-326, mmu-mir-33, mmu-mir-330, mmu-mir-331, mmu-mir-335, mmu-mir-337, mmu-mir-338, mmu-mir-339, mmu-mir-340, mmu-mir-342, mmu-mir-343,
mmu-mir-344f, mmu-mir-344i, mmu-mir-345, mmu-mir-346, mmu-mir-3471-1, mmu-mir-3473a, mmu-mir-3473c, mmu-mir-3473d, mmu-mir-3473e, mmu-mir-3473f, mmu-mir-3473g, mmu-mir-3474, mmu-mir-350, mmu-mir-3535, mmu-mir-3547, mmu-mir-3569, mmu-mir-3572, mmu-mir-3618, mmu-mir-362, mmu-mir-365-1, mmu-mir-374b, mmu-mir-375, mmu-mir-378a, mmu-mir-383, mmu-mir-3960,
mmu-mir-3964, mmu-mir-3965, mmu-mir-3967, mmu-mir-3968, mmu-mir-3971, mmu-mir-421, mmu-mir-423, mmu-mir-425, mmu-mir-449a, mmu-mir-449b, mmu-mir-449c, mmu-mir-450a-1, mmu-mir-450a-2, mmu-mir-450b, mmu-mir-451a, mmu-mir-455, mmu-mir-466a, mmu-mir-466b-1, mmu-mir-466b-2, mmu-mir-466b-3, mmu-mir-466b-4, mmu-mir-466b-5, mmu-mir-466b-6, mmu-mir-466b-7, mmu-mir-466b-8,
mmu-mir-466c-1, mmu-mir-466c-2, mmu-mir-466c-3, mmu-mir-466d, mmu-mir-466e, mmu-mir-466f-1, mmu-mir-466f-2, mmu-mir-466f-3, mmu-mir-466f-4, mmu-mir-466g, mmu-mir-466h, mmu-mir-466i, mmu-mir-466l, mmu-mir-466m, mmu-mir-466n, mmu-mir-466o, mmu-mir-466p, mmu-mir-466q, mmu-mir-467a-1, mmu-mir-467a-10, mmu-mir-467a-2, mmu-mir-467a-3, mmu-mir-467a-4, mmu-mir-467a-5, mmu-mir-467a-6,
mmu-mir-467a-7, mmu-mir-467a-8, mmu-mir-467a-9, mmu-mir-467b, mmu-mir-467c, mmu-mir-467d, mmu-mir-467e, mmu-mir-467h, mmu-mir-484, mmu-mir-486b, mmu-mir-491, mmu-mir-497a, mmu-mir-497b, mmu-mir-499, mmu-mir-500, mmu-mir-501, mmu-mir-504, mmu-mir-5046, mmu-mir-505, mmu-mir-5098, mmu-mir-5100, mmu-mir-5101, mmu-mir-5104, mmu-mir-5104b, mmu-mir-511,
mmu-mir-5112, mmu-mir-5113, mmu-mir-5114, mmu-mir-5116, mmu-mir-5118, mmu-mir-5120, mmu-mir-5121, mmu-mir-5122, mmu-mir-5123, mmu-mir-5124a, mmu-mir-5125, mmu-mir-5126, mmu-mir-5128, mmu-mir-5129, mmu-mir-5130, mmu-mir-5131, mmu-mir-5132, mmu-mir-5133, mmu-mir-5134, mmu-mir-5135, mmu-mir-5136, mmu-mir-532, mmu-mir-540, mmu-mir-542, mmu-mir-546,
mmu-mir-5615-1, mmu-mir-5615-2, mmu-mir-5616, mmu-mir-5617, mmu-mir-5618, mmu-mir-5619, mmu-mir-5620, mmu-mir-5621, mmu-mir-5622, mmu-mir-5623, mmu-mir-5624, mmu-mir-5625, mmu-mir-5626, mmu-mir-5627, mmu-mir-5709, mmu-mir-5710, mmu-mir-574, mmu-mir-592, mmu-mir-598, mmu-mir-615, mmu-mir-6236, mmu-mir-6241, mmu-mir-6335, mmu-mir-6339, mmu-mir-6340,
mmu-mir-6344, mmu-mir-6345, mmu-mir-6346, mmu-mir-6347, mmu-mir-6350, mmu-mir-6352, mmu-mir-6353, mmu-mir-6355, mmu-mir-6359, mmu-mir-6360, mmu-mir-6364, mmu-mir-6368, mmu-mir-6369, mmu-mir-6370, mmu-mir-6371, mmu-mir-6372, mmu-mir-6374, mmu-mir-6376, mmu-mir-6377, mmu-mir-6380, mmu-mir-6384, mmu-mir-6385, mmu-mir-6387, mmu-mir-6391, mmu-mir-6392,
mmu-mir-6393, mmu-mir-6394, mmu-mir-6398, mmu-mir-6399, mmu-mir-6400, mmu-mir-6402, mmu-mir-6403, mmu-mir-6405, mmu-mir-6406, mmu-mir-6407, mmu-mir-6409, mmu-mir-6414, mmu-mir-6417, mmu-mir-6418, mmu-mir-6420, mmu-mir-6481, mmu-mir-6516, mmu-mir-652, mmu-mir-6537, mmu-mir-6538, mmu-mir-6539, mmu-mir-6540, mmu-mir-6541, mmu-mir-6546, mmu-mir-664,
mmu-mir-665, mmu-mir-669a-1, mmu-mir-669a-10, mmu-mir-669a-11, mmu-mir-669a-12, mmu-mir-669a-2, mmu-mir-669a-3, mmu-mir-669a-4, mmu-mir-669a-5, mmu-mir-669a-6, mmu-mir-669a-7, mmu-mir-669a-8, mmu-mir-669a-9, mmu-mir-669b, mmu-mir-669c, mmu-mir-669d, mmu-mir-669d-2, mmu-mir-669e, mmu-mir-669f, mmu-mir-669g, mmu-mir-669h, mmu-mir-669i, mmu-mir-669j, mmu-mir-669k, mmu-mir-669l,
mmu-mir-669m-1, mmu-mir-669m-2, mmu-mir-669n, mmu-mir-669o, mmu-mir-669p-1, mmu-mir-669p-2, mmu-mir-670, mmu-mir-671, mmu-mir-674, mmu-mir-675, mmu-mir-676, mmu-mir-6769b, mmu-mir-677, mmu-mir-678, mmu-mir-681, mmu-mir-684-2, mmu-mir-686, mmu-mir-687, mmu-mir-688, mmu-mir-6896, mmu-mir-6897, mmu-mir-6898, mmu-mir-6899, mmu-mir-6900, mmu-mir-6901,
mmu-mir-6902, mmu-mir-6904, mmu-mir-6905, mmu-mir-6906, mmu-mir-6907, mmu-mir-6908, mmu-mir-6909, mmu-mir-691, mmu-mir-6910, mmu-mir-6911, mmu-mir-6912, mmu-mir-6913, mmu-mir-6914, mmu-mir-6915, mmu-mir-6916, mmu-mir-6917, mmu-mir-6919, mmu-mir-692-1, mmu-mir-692-2, mmu-mir-6920, mmu-mir-6921, mmu-mir-6922, mmu-mir-6923, mmu-mir-6924, mmu-mir-6925,
mmu-mir-6926, mmu-mir-6928, mmu-mir-6929, mmu-mir-693, mmu-mir-6930, mmu-mir-6931, mmu-mir-6932, mmu-mir-6933, mmu-mir-6934, mmu-mir-6935, mmu-mir-6936, mmu-mir-6937, mmu-mir-6938, mmu-mir-6939, mmu-mir-694, mmu-mir-6940, mmu-mir-6941, mmu-mir-6942, mmu-mir-6943, mmu-mir-6944, mmu-mir-6945, mmu-mir-6946, mmu-mir-6947, mmu-mir-6948, mmu-mir-695,
mmu-mir-6950, mmu-mir-6951, mmu-mir-6952, mmu-mir-6953, mmu-mir-6954, mmu-mir-6955, mmu-mir-6956, mmu-mir-6957, mmu-mir-6958, mmu-mir-6959, mmu-mir-6960, mmu-mir-6961, mmu-mir-6962, mmu-mir-6963, mmu-mir-6964, mmu-mir-6965, mmu-mir-6966, mmu-mir-6967-1, mmu-mir-6967-2, mmu-mir-6968, mmu-mir-6969, mmu-mir-697, mmu-mir-6970, mmu-mir-6971, mmu-mir-6972,
mmu-mir-6973a, mmu-mir-6973b, mmu-mir-6975, mmu-mir-6976, mmu-mir-6977, mmu-mir-6978, mmu-mir-6979, mmu-mir-6982, mmu-mir-6984, mmu-mir-6986, mmu-mir-6987, mmu-mir-6988, mmu-mir-6989, mmu-mir-6990, mmu-mir-6991, mmu-mir-6992, mmu-mir-6993, mmu-mir-6994, mmu-mir-6995, mmu-mir-6996, mmu-mir-6997, mmu-mir-6998, mmu-mir-6999, mmu-mir-700, mmu-mir-7000,
mmu-mir-7001, mmu-mir-7002, mmu-mir-7003, mmu-mir-7004, mmu-mir-7005, mmu-mir-7006, mmu-mir-7008, mmu-mir-7009, mmu-mir-701, mmu-mir-7011, mmu-mir-7012, mmu-mir-7013, mmu-mir-7014, mmu-mir-7015, mmu-mir-7016, mmu-mir-7017, mmu-mir-7018, mmu-mir-7019, mmu-mir-702, mmu-mir-7020, mmu-mir-7021, mmu-mir-7022, mmu-mir-7023, mmu-mir-7024, mmu-mir-7025,
mmu-mir-7026, mmu-mir-7027, mmu-mir-7028, mmu-mir-7029, mmu-mir-7030, mmu-mir-7031, mmu-mir-7032, mmu-mir-7033, mmu-mir-7034, mmu-mir-7035, mmu-mir-7036a, mmu-mir-7036b, mmu-mir-7037, mmu-mir-7038, mmu-mir-7039, mmu-mir-704, mmu-mir-7041, mmu-mir-7042, mmu-mir-7043, mmu-mir-7044, mmu-mir-7045, mmu-mir-7046, mmu-mir-7047, mmu-mir-7048, mmu-mir-7049,
mmu-mir-705, mmu-mir-7050, mmu-mir-7051, mmu-mir-7052, mmu-mir-7053, mmu-mir-7054, mmu-mir-7055, mmu-mir-7056, mmu-mir-7057, mmu-mir-7058, mmu-mir-7059, mmu-mir-706, mmu-mir-7060, mmu-mir-7061, mmu-mir-7062, mmu-mir-7063, mmu-mir-7064, mmu-mir-7065, mmu-mir-7066, mmu-mir-7067, mmu-mir-7068, mmu-mir-7069, mmu-mir-707, mmu-mir-7070, mmu-mir-7071,
mmu-mir-7073, mmu-mir-7074, mmu-mir-7075, mmu-mir-7076, mmu-mir-7077, mmu-mir-7078, mmu-mir-7079, mmu-mir-708, mmu-mir-7080, mmu-mir-7081, mmu-mir-7082, mmu-mir-7083, mmu-mir-7084, mmu-mir-7085, mmu-mir-7087, mmu-mir-7088, mmu-mir-7089, mmu-mir-709, mmu-mir-7090, mmu-mir-7091, mmu-mir-7092, mmu-mir-7093, mmu-mir-7115, mmu-mir-7116, mmu-mir-7117,
mmu-mir-7118, mmu-mir-7119, mmu-mir-713, mmu-mir-717, mmu-mir-718, mmu-mir-719, mmu-mir-721, mmu-mir-7214, mmu-mir-7215, mmu-mir-7216, mmu-mir-7219, mmu-mir-7220, mmu-mir-7223, mmu-mir-7224, mmu-mir-7225, mmu-mir-7226, mmu-mir-7227, mmu-mir-7229, mmu-mir-7230, mmu-mir-7231, mmu-mir-7235, mmu-mir-7236, mmu-mir-7237, mmu-mir-7240, mmu-mir-7243,
mmu-mir-744, mmu-mir-7578, mmu-mir-759, mmu-mir-760, mmu-mir-761, mmu-mir-762, mmu-mir-763, mmu-mir-7646, mmu-mir-7647, mmu-mir-7648, mmu-mir-7650, mmu-mir-7651, mmu-mir-7652, mmu-mir-7653, mmu-mir-7654, mmu-mir-7655, mmu-mir-7656, mmu-mir-7657, mmu-mir-7658, mmu-mir-7659, mmu-mir-7660, mmu-mir-7661, mmu-mir-7662, mmu-mir-7663, mmu-mir-7664,
mmu-mir-7665, mmu-mir-7666, mmu-mir-7667, mmu-mir-7668, mmu-mir-7669, mmu-mir-767, mmu-mir-7670, mmu-mir-7671, mmu-mir-7672, mmu-mir-7674, mmu-mir-7675, mmu-mir-7676-2, mmu-mir-7677, mmu-mir-7678, mmu-mir-7679, mmu-mir-7681, mmu-mir-7682, mmu-mir-7683, mmu-mir-7687, mmu-mir-7688, mmu-mir-770, mmu-mir-7a-1, mmu-mir-7b, mmu-mir-8090, mmu-mir-8092,
mmu-mir-8093, mmu-mir-8094, mmu-mir-8095, mmu-mir-8097, mmu-mir-8098, mmu-mir-8099-1, mmu-mir-8100, mmu-mir-8101, mmu-mir-8102, mmu-mir-8103, mmu-mir-8104, mmu-mir-8105, mmu-mir-8106, mmu-mir-8107, mmu-mir-8108, mmu-mir-8109, mmu-mir-8112, mmu-mir-8114, mmu-mir-8115, mmu-mir-8116, mmu-mir-8118, mmu-mir-8119, mmu-mir-8120, mmu-mir-872, mmu-mir-873a,
mmu-mir-874, mmu-mir-876, mmu-mir-877, mmu-mir-879, mmu-mir-9-1, mmu-mir-9-2, mmu-mir-9-3, mmu-mir-92a-1, mmu-mir-92b, mmu-mir-93, mmu-mir-96, mmu-mir-9769, mmu-mir-9b-1, mmu-mir-9b-2

microRNA set: Embryo
